Gene list: Segmental outgrowth-lipomatosis-arteriovenous malformation-epidermal nevus syndrome ORPHA:137608
Species: Homo sapiens
Database: Enrichr library Orphanet Augmented 2021
Set type: genes associated with a disease
Resource: http://www.orphadata.org/

Genes (101):
- ACAP2 (ArfGAP with coiled-coil, ankyrin repeat and PH domains 2)
- AFTPH (aftiphilin)
- AGO4 (argonaute RISC component 4)
- AKAP13 (A-kinase anchoring protein 13)
- ALPK1 (alpha kinase 1)
- ANKRD44 (ankyrin repeat domain 44)
- AP000769
- ARHGAP15 (Rho GTPase activating protein 15)
- ARID4A (AT-rich interaction domain 4A)
- ARRDC3 (arrestin domain containing 3)
- ATOSA (atos homolog A)
- BACH1 (BTB domain and CNC homolog 1)
- BLTP1 (bridge-like lipid transfer protein family member 1)
- BRD10 (bromodomain containing 10)
- CCDC186 (coiled-coil domain containing 186)
- CNOT6L (CCR4-NOT transcription complex subunit 6 like)
- CREBRF (CREB3 regulatory factor)
- CYB5R4 (cytochrome b5 reductase 4)
- DDX6 (DEAD-box helicase 6)
- DENND4A (DENN domain containing 4A)
- DPP8 (dipeptidyl peptidase 8)
- ELF2 (E74 like ETS transcription factor 2)
- EPC1 (enhancer of polycomb 1)
- EPS15 (epidermal growth factor receptor pathway substrate 15)
- ERBIN (erbb2 interacting protein)
- FAM13B (family with sequence similarity 13 member B)
- FBXL3 (F-box and leucine rich repeat protein 3)
- FBXL4 (F-box and leucine rich repeat protein 4)
- FBXL5 (F-box and leucine rich repeat protein 5)
- FGL2 (fibrinogen like 2)
- FHIP2A (FHF complex subunit HOOK interacting protein 2A)
- FNIP1 (folliculin interacting protein 1)
- GPCPD1 (glycerophosphocholine phosphodiesterase 1)
- HACD4 (3-hydroxyacyl-CoA dehydratase 4)
- HAPSTR1 (HUWE1 associated protein modifying stress responses)
- HECA (HECA ribonucleoprotein granule regulator)
- HIPK3 (homeodomain interacting protein kinase 3)
- HYCC2 (hyccin PI4KA lipid kinase complex subunit 2)
- INTS6 (integrator complex subunit 6)
- ITSN2 (intersectin 2)
- JAK2 (Janus kinase 2)
- KANSL1L (KAT8 regulatory NSL complex subunit 1 like)
- KDM5A (lysine demethylase 5A)
- LNPEP (leucyl and cystinyl aminopeptidase)
- LYST (lysosomal trafficking regulator)
- MAP3K2 (mitogen-activated protein kinase kinase kinase 2)
- MARCHF7 (membrane associated ring-CH-type finger 7)
- MBNL1 (muscleblind like splicing regulator 1)
- MEGF9 (multiple EGF like domains 9)
- MIER1 (MIER1 transcriptional regulator)
- MON2 (MON2 regulator of endosome-to-Golgi trafficking)
- MORC3 (MORC family CW-type zinc finger 3)
- MTMR10 (myotubularin related protein 10)
- MYCBP2 (MYC binding protein 2)
- N4BP2L2 (NEDD4 binding protein 2 like 2)
- OSBPL8 (oxysterol binding protein like 8)
- PAN3 (poly(A) specific ribonuclease subunit PAN3)
- PARP8 (poly(ADP-ribose) polymerase family member 8)
- PCMTD1 (protein-L-isoaspartate (D-aspartate) O-methyltransferase domain containing 1)
- PHC3 (polyhomeotic homolog 3)
- PHF20L1 (PHD finger protein 20 like 1)
- PLXNC1 (plexin C1)
- PNRC1 (proline rich nuclear receptor coactivator 1)
- PPM1A (protein phosphatase, Mg2+/Mn2+ dependent 1A)
- PPP1R12A (protein phosphatase 1 regulatory subunit 12A)
- PTEN (phosphatase and tensin homolog)
- RABGAP1L (RAB GTPase activating protein 1 like)
- RASA2 (RAS p21 protein activator 2)
- RC3H1 (ring finger and CCCH-type domains 1)
- RESF1 (retroelement silencing factor 1)
- RICTOR (RPTOR independent companion of MTOR complex 2)
- SENP6 (SUMO specific peptidase 6)
- SENP7 (SUMO specific peptidase 7)
- SETDB2 (SET domain bifurcated histone lysine methyltransferase 2)
- SETX (senataxin)
- SHOC2 (SHOC2 leucine rich repeat scaffold protein)
- SLC12A6 (solute carrier family 12 member 6)
- SMCHD1 (structural maintenance of chromosomes flexible hinge domain containing 1)
- SNRK (SNF related kinase)
- SOS2 (SOS Ras/Rho guanine nucleotide exchange factor 2)
- SPG11 (SPG11 vesicle trafficking associated, spatacsin)
- SPOPL (speckle type BTB/POZ protein like)
- SSH2 (slingshot protein phosphatase 2)
- STAM2 (signal transducing adaptor molecule 2)
- STK17B (serine/threonine kinase 17b)
- STX7 (syntaxin 7)
- STXBP3 (syntaxin binding protein 3)
- TCP11L2 (t-complex 11 like 2)
- TENT2 (terminal nucleotidyltransferase 2)
- TET2 (tet methylcytosine dioxygenase 2)
- TRAPPC8 (trafficking protein particle complex subunit 8)
- TUT7 (terminal uridylyl transferase 7)
- UBE2W (ubiquitin conjugating enzyme E2 W)
- UBR2 (ubiquitin protein ligase E3 component n-recognin 2)
- USP15 (ubiquitin specific peptidase 15)
- VCPIP1 (valosin containing protein interacting protein 1)
- VPS13C (vacuolar protein sorting 13 homolog C)
- WASHC4 (WASH complex subunit 4)
- XRN1 (5'-3' exoribonuclease 1)
- ZNF148 (zinc finger protein 148)
- ZNF33A (zinc finger protein 33A)
